Organism: Mus musculus
Source: miEAA, NPInter mature

microRNAs (8):
- mmu-miR-694
- mmu-miR-1938
- mmu-miR-325-3p
- mmu-miR-1931
- mmu-miR-875-3p
- mmu-miR-101a-3p
- mmu-miR-129-2-3p
- mmu-miR-1941-3p

microRNA set: Srpk2
